small molecule metabolic process
Homo sapiens, miEAA, miRPathDB GO Biological process mature

microRNAs (14):
- hsa-miR-125b-5p
- hsa-miR-331-3p
- hsa-miR-155-5p
- hsa-miR-422a
- hsa-miR-193b-3p
- hsa-miR-125a-5p
- hsa-miR-324-5p
- hsa-miR-92a-3p
- hsa-miR-339-3p
- hsa-miR-34a-5p
- hsa-miR-143-3p
- hsa-miR-34a-3p
- hsa-miR-199a-3p
- hsa-miR-26b-5p
